GO term: regulation of presynapse organization
Species: Mus musculus
Database: Gene Ontology annotations
Description: Any process that modulates the physical form of a presynapse.
Identifier: GO:0099174
Synonyms: regulation of presynapse organisation; regulation of presynapse structure
Parent terms: is a regulation of synapse organization
Regulates: regulates presynapse organization
Child terms with annotated genes: regulation of presynapse assembly (35); regulation of terminal button organization (4)
Aspect: biological process
Evidence codes: IDA direct assay; IMP mutant phenotype; ISO sequence orthology

Genes annotated directly (2):
- Cacna2d3 (calcium channel, voltage-dependent, alpha2/delta subunit 3): involved in, IDA (occurs in GABA-ergic synapse; occurs in striatum) PMID:30683685; IMP (occurs in GABA-ergic synapse; occurs in striatum) PMID:30683685
- Nlgn1 (neuroligin 1): involved in, ISO

Further genes annotated to more specific terms (38):
App Arf6 Cbln1 Clstn3 Dkk1 Efnb3 Eif4g1 Farp1 Fzd1 Gpc4 Grid2 Igsf11 Il1rap Il1rapl1 Il1rapl2 Lrfn3 Lrfn4 Lrfn5 Lrrc4b Lrrtm1 Lrrtm3 Mdga1 Mdga2 Nlgn2 Nlgn3
Nrg1 Nrxn1 Ntng2 Ntrk3 Picalm Slitrk1 Slitrk2 Slitrk3 Snap91 Snca Vps35 Wnt3a Wnt7a
